# holo tfiih complex

Organism: Homo sapiens
Source: Harmonizome dataset COMPARTMENTS Curated Protein Localization Evidence Scores
Set type: cellular component
Association: protein-cellular component associations by integrating evidence from manual literature curation
Measurement: association by literature curation

A complex that is capable of kinase activity directed towards the C-terminal Domain (CTD) of the largest subunit of RNA polymerase II and is essential for initiation at RNA polymerase II promoters in vitro. It is composed of the core TFIIH complex and the TFIIK complex. (Gene Ontology, GO_0005675)

Genes (10):
MMS19, CDK7, CCNH, ERCC3, ERCC2, GTF2H4, GTF2H1, GTF2H2, GTF2H3, MNAT1
